Disease: stress-induced childhood-onset neurodegeneration with variable ataxia and seizures
Species: Drosophila melanogaster
Database: Alliance of Genome Resources disease annotations
Description: A neurodegenerative disease characterized by variable ataxia and seizures, has material basis in homozygous mutation in the ADPRHL2 gene on chromosome 1p34, and has symptom seizures, muscle weakness, giat ataxia, impaired speech, hearing loss, and cerebellar atrophy.
Identifier: DOID:0070352
Synonyms: ADPRHL2-RELATED DISORDER; ADPRS-RELATED CONDITION; CONDSIAS; NEURODEGENERATION, CHILDHOOD-ONSET, STRESS-INDUCED, WITH VARIABLE ATAXIA AND SEIZURES
Parent terms: is a autosomal recessive disease; is a neurodegenerative disease; is a epilepsy; is a Ataxia

Associated genes (1):
- Parg (Poly(ADP-ribose) glycohydrolase): implicated, CEA (Parg<27.1>) PMID:30100084
